Organism: Mus musculus
Source: UniBind robust binding sites (part 8 of 9)
Method: ChIP-seq peaks with a well-placed motif match, within 1000 bases of a transcription start site; from most of the collection's experiments

Genes with a site, most supported first, continued:
Rasgrf1, Adamts7, Gm22717, Slc9a9, Gm16262, Pls1, Atr, 1700065D16Rik, Lrrc78, Spsb4, Slc25a36, Rbp1, Mrps22, A4gnt, Dzip1l, Slc35g2, ENSMUSG00000088324, Gm36958, ENSMUSG00000084539, Col6a5, Rad54l2, ENSMUSG00000102324, Gm23856, Camkv, Gm37974,
Ip6k1, 4930535L15Rik, Gmppb, 1700102P08Rik, Usp19, Mir425, Gm24259, Gm37284, Plxnb1, Smarcc1, Gm42638, Scap, Gm42470, Prss50, Rp31-ps19, Trim71, ENSMUSG00000080636, Eomes, Gm47320, 4930516B21Rik, Scn5a, Wdr48, Gm2449, Myrip, Gm17157,
Gm47092, Cck, Zbtb47, ENSMUSG00000097820, Ccdc13, 1700048O20Rik, ENSMUSG00000093598, Gm47129, Gm47140, Bmp15, Clcn5, Flicr, Ppp1r3f, Syp, Otud5, Pim2, Tbc1d25, Dynlt3, Otc, Gpr82, Maoa, Fundc1, Gm14636, Rp2, Rgn,
Syn1, Dock11, Rpl39, Rhox7-ps2, Apln, Enox2, Mbnl3, ENSMUSG00000087365, Mospd1, Rtl8c, Zfp449, ENSMUSG00000058932, Fhl1, Arhgef6, Atp11c, Hapstr2, Cetn2, Nsdhl, Gm8501, Haus7, Pnck, L1cam, Hcfc1, Opn1mw, Fam50a,
Lage3, ENSMUSG00000082244, F8, Fundc2, Dxz4, ENSMUSG00000084831, Gm14711, Prkx, Prrg1, ENSMUSG00000084340, Pola1, Klhl15, Spin4, Gm14809, Eda, Taf1, Phka1, Gm19200, ENSMUSG00000099126, Slc16a2, Taf9b, P2ry10b, 2810403D21Rik, Tasl2, 2010106E10Rik,
Pof1b, Chm, Pabpc5, Srpx2, Rpl36a, Armcx4, B230119M05Rik, Armcx1, Mir6383, Tceal5, Tceal9, BC065397, Glra4, Rab9b, Gm15012, Gm53027, Mid2, Gm15031, Gm25915, Chrdl1, Amot, Pfkfb1, Gnl3l, Fgd1, Gm15138,
Kdm5c, Shroom2, Usp51, Spin2c, Gm15185, Eif1ax, Scml2, Ap1s2, Ace2, Piga, Ofd1, Trappc2, Tlr8, Arhgap6, Asmt, Eif2s3y, Ddx3y, ENSMUSG00000089699, Gm37686, Xkr4, Sox17, ENSMUSG00000098104, Gm2053, ENSMUSG00000062588, Gm42492,
Gm37225, Gm5694, ENSMUSG00000098201, Sntg1, Snord87, Gm15818, ENSMUSG00000088153, Gm28686, A830018L16Rik, ENSMUSG00000101610, Gm29570, Gm7593, Rpl5-ps1, Trpa1, Sbspon, 4930444P10Rik, Jph1, Gdap1, Crispld1, Gm16070, Gm45784, Gm28756, Pkhd1, Mir206, Lincmd1,
ENSMUSG00000093963, Kcnq5, ENSMUSG00000101227, Gm24176, Gm28822, Fam135a, Gm37580, Gm26607, Adgrb3, ENSMUSG00000053185, Gm28644, ENSMUSG00000098529, ENSMUSG00000099796, Khdrbs2, Gm18799, Prss39, Amer3, ENSMUSG00000045815, ENSMUSG00000087589, Cnga3, ENSMUSG00000102984, Aff3, ENSMUSG00000103531, Npas2, Gm3617,
Gm24826, ENSMUSG00000104827, Il1r2, Gm16894, Il18r1, Pou3f3, ENSMUSG00000060424, Gm20646, ENSMUSG00000097063, Gpr45, ENSMUSG00000094497, Gm26352, 4930521E06Rik, Gm3489, Col5a2, Gm8304, ENSMUSG00000095121, Gm28906, Dnah7b, Dnah7c, Gm28319, ENSMUSG00000101702, Gm18301, ENSMUSG00000100007, Nemp2,
Gm29670, Mfsd6, Akap19, Gm24349, Hecw2, Gtf3c3, ENSMUSG00000100309, Gm36986, ENSMUSG00000100372, ENSMUSG00000099719, ENSMUSG00000089276, Ica1l, ENSMUSG00000083355, ENSMUSG00000102549, Gm11587, Nrp2, ENSMUSG00000100811, Snora41, Gm26457, ENSMUSG00000105060, Zdbf2, ENSMUSG00000087561, ENSMUSG00000092705, Fam237a, 4933402D24Rik,
ENSMUSG00000044689, Gm28981, Rpl10a-ps1, ENSMUSG00000090042, Akr1cl, Gm28925, Gm25832, ENSMUSG00000103307, Spag16, Vwc2l, Gm8870, Abca12, ENSMUSG00000101617, Marchf4, ENSMUSG00000110712, Igfbp5, Cryba2, Gm15841, Nhej1, Slc23a3, Gm50472, Asic4, Inha, Slc4a3, Mir6352,
Rnf228, Mogat1, ENSMUSG00000104497, Serpine2, ENSMUSG00000067106, Gm47791, Gm36999, ENSMUSG00000100744, ENSMUSG00000104423, Ccl20, Daw1, Gm37058, Gm37959, Mir5126, Gm7609, Gm52950, Gm16092, Gm7592, Gm55258, Sp140, B3gnt7, Gm28626, Gm45908, ENSMUSG00000101328, Gm29097,
Gm26187, Gm15376, Glrp1, Gm5259, Gbx2, LOC102637806, Asb18, Rbm44, Klhl30, Gm37600, Or6b2b, Or6b3, 9430060I03Rik, Kif1a, Mab21l4, Crocc2, Mir6902, Gm23181, Gm7967, Gm15388, Gm24553, Gm3332, Tfcp2l1, Gm28467, Gm3508,
ENSMUSG00000101179, Gm25322, Marco, Gm29345, ENSMUSG00000099336, Gm29347, Gm29359, Lypd1, ENSMUSG00000101535, C4bp, Il24, Il20, Gm37084, Avpr1b, Rab7b, Gm29103, Gm10188, Gm7241, Cntn2, Gm19461, Gm8618, Adora1, Gm25612, Syt2, Ube2t,
ENSMUSG00000097988, Gm26642, Inava, ENSMUSG00000104509, ENSMUSG00000104118, Gm26930, ENSMUSG00000103152, Gm37423, Gm16304, Kcnt2, Gm7266, ENSMUSG00000090323, Gm18505, Rbm3-ps, Gm37671, Gm47985, ENSMUSG00000103238, Niban1, Apobec4, Gm28792, 1700040K01Rik, Xpr1, ENSMUSG00000103771, ENSMUSG00000102837, Fam163a,
Gm38113, Tdrd5, ENSMUSG00000103705, Soat1, Ralgps2, ENSMUSG00000101905, Gm37578, Gm37682, Brinp2, Gm37529, Gm37212, Gm23528, Gm37052, Gm25789, Tnfsf4, Gm7496, Myocos, Fmo4, Gm37644, Prrx1, Gm37119, Selp, Gm37411, 4930568G15Rik, Gpr161,
Gm37856, Styxl2, ENSMUSG00000091393, ENSMUSG00000084093, Gm37994, Mir6347, Gm37232, Lmx1a, Gm37524, Gm36980, Rgs4, Gm15852, Sh2d1b1, Gm7299, ENSMUSG00000089838, Fcrla, Gm26110, B4galt3, Itln1, Ly9, Casq1, Atp1a2, Gm2710, Or10j2, Ackr1,
Or10l1-ps1, Pld5, Gm38101, Gm36536, ENSMUSG00000103634, ENSMUSG00000093132, Gm37490, ENSMUSG00000102432, Gm37306, ENSMUSG00000095731, 4930527J03Rik, ENSMUSG00000104126, Kif28, ENSMUSG00000085563, Gm37406, ENSMUSG00000102219, ENSMUSG00000103722, Ccdc185, Gm37339, Gm37986, Hhipl2, ENSMUSG00000104022, ENSMUSG00000103451, Gm38108, 4930488B22Rik,
Hlx, ENSMUSG00000102158, Mark1, ENSMUSG00000077571, Mir664, Gm34882, Gm37134, Gm26169, D1Pas1, Gm37912, Gm37896, Gm38245, Gm30932, Vash2, ENSMUSG00000103964, Spata45, ENSMUSG00000095504, Syt14, Traf3ip3, Gm37691, Gm37942, Mir205hg, Gm38036, Mir29c, Gm37366,
Gm37887, Syne1, Rgs17, Gm30906, Gm25410, Samd5, Plagl1, ENSMUSG00000098635, Fuca2, ENSMUSG00000112102, Gm48845, Gm48854, B230364G03Rik, Gm47760, ENSMUSG00000110958, Slc35d3, Rpl32l, ENSMUSG00000111447, Mir6413, Myb, ENSMUSG00000112405, ENSMUSG00000044268, Gm26581, ENSMUSG00000097705, Gm47843,
Slc18b1, Taar5, Enpp1, Gm47830, ENSMUSG00000111950, Lama2, Mtcl3, ENSMUSG00000056316, Gm24286, ENSMUSG00000110986, Gm48233, Gm47831, Col10a1, Gm31378, Ccn6, ENSMUSG00000085799, Slc22a16, Gm35028, Popdc3, Gm15934, Popdc1, ENSMUSG00000098993, Gpx4-ps2, Gm35430, Gm47571,
Gm48131, Gm48333, Sim1, Gm49339, Lilrb4b, Gm23906, Gm47644, Gm47641, ENSMUSG00000112332, Gm47917, ENSMUSG00000112327, Gm24285, ENSMUSG00000093406, Pkib, Gm17148, ENSMUSG00000091184, ENSMUSG00000112592, Gm36750, Sgpl1, Gm48074, Nodal, D830039M14Rik, Gm47594, Npffr1, Macroh2a2,
Gm47919, Srgn, Atoh7, ENSMUSG00000048185, ENSMUSG00000112267, Zfp365, 4930545H06Rik, Gm40685, Gm48025, ENSMUSG00000112608, Gm47028, Rsph14, Gm46234, ENSMUSG00000055872, Derl3, Vpreb3, ENSMUSG00000082234, Krtap10-30, Gm56820, ENSMUSG00000064317, Or1i2, Tektl1, Plppr3, Cnn2, Arhgap45,
Gm15124, Gm15123, Onecut3, ENSMUSG00000104429, Abhd17a, Gm29093, Amh, Diras1, Gm16099, Tjp3, ENSMUSG00000090230, Gipc3, Gm48551, Mir1191b, S1pr4, Ankrd24, Gm10778, Zfp938, Gm4924, Gm47170, Appl2, Rfx4, Gm38575, ENSMUSG00000112326, Gm15344,
Gm16280, Gm16271, Stab2, 1700113H08Rik, Gm48195, Utp20, Gm48087, ENSMUSG00000098394, ENSMUSG00000099136, Gm4800, Gm47344, Ntrn4it1, ENSMUSG00000111349, Ndufa12, Gm16155, Gm48657, ENSMUSG00000089146, Gm48868, Gm47600, Gm33377, Eea1, Gm6859, Gm48761, Galnt4, Gm48768,
Gm48085, Csl, Gm35206, ENSMUSG00000112245, ENSMUSG00000091552, Gm26278, Gm25422, Gm24745, Otogl, 9230102K24Rik, Gm17849, Gm5176, Gm28592, Taf7l2, Ptprr, Kcnmb4, Kcnmb4os2, Gm31593, Gm26579, Gm10936, Gm9002, Gm32141, ENSMUSG00000096357, Slc35e3, Gm47899,
Gm37852, ENSMUSG00000112470, Gm49751, Gm47434, Gm33677, Gm19090, Grip1os3, Gm47341, 1700006J14Rik, Gm15961, Gm48410, Gm50454, D930020B18Rik, Gm9081, Avpr1a, Gm47840, Gm45604, ENSMUSG00000112208, Gm47966, Gm30539, Tspan31, Slc26a10, Nab2, ENSMUSG00000093245, Mir677,
Gm52965, Gm23241, Gm9182, Pmel, ENSMUSG00000097691, ENSMUSG00000107648, Or6c2, Or6c69b, ENSMUSG00000112195, Pisd-ps1, Gm11944, Pik3ip1, Gm12592, Gm11948, Gm11945, ENSMUSG00000084310, ENSMUSG00000098503, ENSMUSG00000098948, Castor1, Gm11958, ENSMUSG00000065627, Gm11960, Ascc2, Nefh, Pgam2,
Camk2b, Gm11969, Myo1g, Snora9, Snhg15, ENSMUSG00000084231, ENSMUSG00000083075, Igfbp3, Tns3, Pkd1l1, Zpbp, 1700042O10Rik, ENSMUSG00000086584, Cnrip1, Gm22807, ENSMUSG00000082157, Gm12039, Gm12042, Gm12052, Gm20456, Dema1, Mir6372, ENSMUSG00000065889, Ccdc85a, Efemp1,
Prorsd1, ENSMUSG00000085165, Fem1al, Gm22588, Gm29237, ENSMUSG00000082078, Gm12097, Gpr75, 4930524B15Rik, Hbq1a, ENSMUSG00000073052, Kcnip1, Insyn2b, Gm12124, Slu7, ENSMUSG00000082750, 4930597A21Rik, Ebf1, Gm37695, Gm38087, Gm12162, ENSMUSG00000083017, Mir8100, Fndc9, Cyfip2,
Timd4, Sgcd, Snord96a, Or2y16, ENSMUSG00000081791, Flt4, Mrnip, Cby3, Prop1, Or1x2, Msantd5, Platr20, Zcchc10, Sowaha, ENSMUSG00000054450, ENSMUSG00000081098, Pdlim4, Meikin, ENSMUSG00000086039, Gpx3, Slc36a3, Slc36a2, Glra1, Gm24253, ENSMUSG00000084169,
Gria1, Gm12246, Igtp, 2810021J22Rik, H2bc27, Wnt3a, Wnt9a, Or2b11, ENSMUSG00000108457, ENSMUSG00000086536, ENSMUSG00000088950, Mir6922, Gm12617, Gm23341, Map2k3os, ENSMUSG00000080912, ENSMUSG00000082032, Mfap4, Gm12272, Sack1g, Slc5a10, Adora2b, Zfp287, Cdrt4os1, Gm12288,
Hs3st3b1, Myocd, Mir744, Myh4, ENSMUSG00000085348, ENSMUSG00000087058, Gm12304, Myh10, Arhgef15, Aurkb, Tmem107, 9130213A22Rik, Alox12b, Kcnab3os, Gm22442, Chd3, Tmem88, Sat2, Gm24029, ENSMUSG00000084708, Gm25835, Slc35g3, Spem2, Nlgn2, Tnk1,
Mir324, Slc16a13, Bcl6b, Gm21988, Gm48818, Gm23226, Aipl1, Txndc17, 4933427D14Rik, Gm57849, P2rx1, ENSMUSG00000082405, Rap1gap2, Scarf1, Slc43a2, ENSMUSG00000085088, ENSMUSG00000087059, Gm16075, Liat1, Gm45027, ENSMUSG00000081924, Rpl23a, ENSMUSG00000065676, D11Bhm181e, AU040972,
Rhbdl3, 1700071K01Rik, Slfn5os, ENSMUSG00000082726, Gm48462, ENSMUSG00000083161, Slfnlnc, Ccl4, ENSMUSG00000084666, ENSMUSG00000085235, Gm11431, Ca4, Mir21a, ENSMUSG00000082507, Gm11490, Ppm1e, ENSMUSG00000084796, Tspoap1, Or4d1, Elobl, 2210409E12Rik, Dgkeos, Gm11494, Gm45883, Smim36,
Cacna1g, Spata20, Epn3, Gm11540, Sgca, Gm11513, B4galnt2, Mir3063, Gm37179, Hoxb8, Hoxb4, Osbpl7, Gpr179, Gm11611, Epop, Mir6927, Spmap1, B230217C12Rik, ENSMUSG00000093013, Arl5c, Stac2, Neurod2, Med24, Msl1, Rapgefl1,
ENSMUSG00000088485, Ccr7, Krtap2-4, Gm14182, Gm11553, Krtap29-1, Krt19, Jup, P3h4, Gm28156, Vat1, Meox1, ENSMUSG00000087216, Cd300lg, Asb16, Mir6930, Fam171a2, ENSMUSG00000086283, Adam11, 2410004I01Rik, Plcd3, Acbd4, Fmnl1, Arhgap27, ENSMUSG00000085733,
Gm8738, Sppl2c, Gm11659, Gm22000, Prr29, ENSMUSG00000045065, ENSMUSG00000080530, 1700012B07Rik, ENSMUSG00000075437, Sdk2, 1700025D23Rik, Ttyh2, Dnai2, Gm11699, Cd300e, Nherf1, Otop3, Cdr2l, Trim80, Slc16a5, ENSMUSG00000085651, Gm11704, ENSMUSG00000104857, Gm26413, Galr2,
Foxj1, St6galnac1, ENSMUSG00000086902, Gm11731, Gm11745, Gm11732, ENSMUSG00000085434, Mir6933, ENSMUSG00000086306, Reno1, ENSMUSG00000085501, ENSMUSG00000104657, ENSMUSG00000093264, Mir6935, ENSMUSG00000053613, Notum, Gm11771, ENSMUSG00000082510, Tex19.2, Tex19.1, Ptchd3, Gm15643, Fkbp1b, Mfsd2b, Gm48075,
Wdr35, Gm48774, Gm38407, Rad51ap2, Platr19, ENSMUSG00000097627, Rpl21-ps2, Gm48313, ENSMUSG00000113956, Gm48398, ENSMUSG00000113570, Gm48667, Gm9269, Gm49690, Gm48693, ENSMUSG00000114129, Gm49700, ENSMUSG00000069755, 3110053B16Rik, Gm20472, 9030624G23Rik, ENSMUSG00000112975, ENSMUSG00000057160, Gm26211, Gm48897,
Gm47701, Gm47733, Gm47799, Rsad2, Sox11, Eipr1, Gm29542, Slc26a4, Gpr22, ENSMUSG00000112569, ENSMUSG00000112865, ENSMUSG00000089043, Gm34047, Tspan13, Gm48369, Lrrc72, ENSMUSG00000105215, Gm48616, Meox2, Gm18116, Gm17056, Lsmem1, Gm36971, ENSMUSG00000112651, Gm34304,
ENSMUSG00000112079, Prkd1, Coch, 1700104L18Rik, ENSMUSG00000093322, Pax9, ENSMUSG00000086372, Clec14a, Gm20049, ENSMUSG00000113233, Gm23826, ENSMUSG00000084660, Gm47518, Dnaaf2, Klhdc1, Nemf, Gm3086, ENSMUSG00000114005, Tomm20l, 1700083H02Rik, ENSMUSG00000114028, Rtn1, Lrrc9, ENSMUSG00000106138, Gm26709,
Gm48823, ENSMUSG00000087700, ENSMUSG00000066457, Gm29587, Sertad4b-ps, Gm47689, ENSMUSG00000118552, ENSMUSG00000046580, Esr2, Akap5, 4930426I24Rik, ENSMUSG00000073000, Gm47053, Arg2, ENSMUSG00000112701, Galnt16, ENSMUSG00000097801, Ccdc177, Mir3067, Slc8a3, ENSMUSG00000064714, Rgs6, 1700030I03Rik, ENSMUSG00000104380, Papln,
Gm3791, Acot5, Acot6, ENSMUSG00000113052, Vsx2, Gm38355, Rps6kl1, Gm47817, ENSMUSG00000113249, Flvcr2, Esrrb, Zdhhc22, Ngb, Gm18624, Eif1ad17, Nrxn3, Dio2, Gm26512, Flrt2, Gm47439, Gm47370, ENSMUSG00000113341, ENSMUSG00000113196, ENSMUSG00000113102, ENSMUSG00000093419,
Gm47177, ENSMUSG00000114190, Gm48147, Gm49703, Gpr68, Atxn3, Slc24a4, Chga, Lyset, Moap1, Prima1, Serpina1f, Serpina3a, Gm47650, Gm47672, ENSMUSG00000113535, Gm47796, Gm17032, Gm16087, ENSMUSG00000082203, Begain, Meg3, ENSMUSG00000099132, Gm23347, Gm3379,
3110009F21Rik, Gm34785, Mir1247, Dio3os, ENSMUSG00000091498, Gm48631, Amn, Gm266, Zbtb42, Ahnak2, Mta1, Tmem121, Ighv5-2, Gm54608, ENSMUSG00000103262, Ighv5-9, ENSMUSG00000096498, ENSMUSG00000096670, ENSMUSG00000103033, Gm37722, ENSMUSG00000094134, Ighv1-42, Ighv8-6, Ighv1-55, Ighv1-64,
ENSMUSG00000095170, ENSMUSG00000106077, ENSMUSG00000105737, Gm5034, ENSMUSG00000096694, Ptprn2, ENSMUSG00000065348, ENSMUSG00000088797, Sp8, ENSMUSG00000021908, Calml3, Gm47813, Akr1c18, Pfkp, Gm8725, Idi1, Gm48574, Gm47493, Ryr2, ENSMUSG00000078141, Gm18878, Gm48527, Gm18879, Nid1, Gng4,
Gm26645, Gm48343, ENSMUSG00000113432, Gm48776, Amph, Epdr1, Gpr141, ENSMUSG00000113313, Aoah, ENSMUSG00000081191, AK157302, Cox5b-ps, Or2b6, H2ac15, H2bc15, ENSMUSG00000105580, ENSMUSG00000085331, H4c17, ENSMUSG00000105256, H4c18, ENSMUSG00000106440, Mir1983, Pom121l2, H2bc11, H2ac11,
Gm48356, Vmn1r192, ENSMUSG00000083940, H4c6, H2bc7, H2ac7, ENSMUSG00000105924, ENSMUSG00000088030, Gm11338, H3c2, H1f1, Slc17a3, Slc17a4, Gm11340, Dcdc2a, Tpi-rs8, Prl3c1, ENSMUSG00000086698, Irf4, Hus1b, A530084C06Rik, ENSMUSG00000087220, Mylk4, Gm11384, Serpinb9c,
Serpinb9d, Serpinb9e, Serpinb9f, Serpinb9g, Gm11388, ENSMUSG00000097931, Serpinb6c, 1110046J04Rik, Gm40909, 4930529N20Rik, Gm48694, Gm22126, Gm26395, ENSMUSG00000114708, F13a1, Ly86, ENSMUSG00000100932, Gm47731, Gm49350, Ssr1, Gm9979, Gm7201, Mir5124a, Mak, Sycp2l,
ENSMUSG00000114585, Gm5082, Adtrp, Edn1, Gm58342, ENSMUSG00000113553, Rbm24, Gm22960, Gm48581, ENSMUSG00000114843, 4931429P17Rik, A330033J07Rik, ENSMUSG00000095214, Ecm2, Gm48052, ENSMUSG00000113888, Ror2, Msx2, Gm48550, Hrh2, ENSMUSG00000080454, Cdhr2, Gprin1, Pfn3, Pitx1,
Gm25148, Neurog1, ENSMUSG00000114604, Gm48357, Gm48432, Gm47942, Gm34558, Gm49354, ENSMUSG00000114460, Gm7622, ENSMUSG00000096212, ENSMUSG00000113626, Zfp1008, ENSMUSG00000095020, ENSMUSG00000096098, Gm5141, Fbp2, Gm47583, Gm47418, Gm47123, Fam240b, Gm47194, Gm49532, Gm48404, Gm48705,
ENSMUSG00000051805, ENSMUSG00000113790, ENSMUSG00000113573, Gm36529, Gm47890, Slc6a18, Slc9a3, ENSMUSG00000090004, Gm8227, Zfp72, Gm3926, Gm8288, ENSMUSG00000114639, ENSMUSG00000089827, Edil3, Hapln1, Gm22778, ENSMUSG00000099004, Spz1, Thbs4, Dmgdh, ENSMUSG00000084423, Crhbp, F2rl2, Gm48609,
1700029F12Rik, Fam169a, Plp2rt, ENSMUSG00000097932, ENSMUSG00000114348, Foxd1, Gm37425, Tmem174, ENSMUSG00000062461, 2310020H05Rik, Map1b, Gm26559, Naip1, Ocln, Cenph, Gm29341, ENSMUSG00000104214, Cd180, Gm47849, Shisal2b, ENSMUSG00000114326, ENSMUSG00000059877, Mir582, Mir1904, Gapt,
Gm15326, Gm3226, Ddx4, Mir449c, Cdc20b, Cspg4b, Gm47426, Gm47464, Gm47479, Fst, Gm47040, Isl1, Fgf10, Gm48265, Gm48300, Gm2956, ENSMUSG00000079391, Gm3252, ENSMUSG00000094578, ENSMUSG00000079379, Gm3248, Gm3636, Gm10406, Gm3696, Gm3739,
ENSMUSG00000091227, ENSMUSG00000072723, Gm26661, Fam3d, Gm20241, Gm48603, Cadps, Gm15913, Gm11100, Gm48857, Gm48859, ENSMUSG00000114586, Rarb, Gm48162, Ube2e1, ENSMUSG00000083606, Rtraf, ENSMUSG00000114937, Zfp503, Gm47601, Kcnma1, 4930519K11Rik, Gm17105, Dlg5, Gm52995,
Gm56724, Gm18276, Gm47909, ENSMUSG00000114288, Mir3075, ENSMUSG00000114922, ENSMUSG00000098609, 4933413J09Rik, Gm18215, Hesx1, ENSMUSG00000114349, Tasor, Gm25697, Selenok, Mir6947, Chdh, Gm47570, Gm18072, ENSMUSG00000115311, ENSMUSG00000115120, Gm23946, ENSMUSG00000097794, Slc18a3, Npy4r, Syt15,
Mmrn2, Gm49025, Grid1, Gm24394, Rgr, Mbl1, Sftpd, ENSMUSG00000115659, ENSMUSG00000089901, Gm49087, Gm49101, Styx, ENSMUSG00000115209, ENSMUSG00000081840, Gm15221, Gm48912, Gch1, Gm49137, Gm35360, ENSMUSG00000115060, 4933429O19Rik, Slc35f4, Gm8417, Rnase2a, Gm49258,
Sall2, Or4e2, Trav4-1, Trav16n, Trav4-4-dv10, ENSMUSG00000105090, Trdv4, Trdd2, Trdj2, Traj38, Traj37, Traj33, Traj32, Traj20, Traj19, Traj18, Traj15, Traj5, ENSMUSG00000096030, 4931414P19Rik, Ppp1r3e, Thtpa, Gm8894, Carmil3, Gm49117,
ENSMUSG00000115778, Tm9sf1, Gm49747, Mcpt9, Mcpt8, Gja3, Gjb2, Gm23593, Il17d, Zdhhc20, Gm33321, Phf11a, Gm19716, ENSMUSG00000115627, 1700109G14Rik, ENSMUSG00000114292, ENSMUSG00000087652, Prss52, 4930471C04Rik, Mir124a-1hg, Gm41177, Pnoc, Scara3, Gm19222, Clu,
ENSMUSG00000098365, ENSMUSG00000114697, Ebf2, Nefm, Pebp4, Piwil2, ENSMUSG00000077577, Polr3d, Mir320, Phyhip, Dok2, Gfra2, Mlnr-ps, Gm41206, Gm4606, Gm49131, Gm49200, Snora31, Gm48968, Gm49002, Tnfsf11, ENSMUSG00000115422, Gm10845, ENSMUSG00000097927, Gm19311,
Gm49199, Gm18812, Gm9275, Gm25133, ENSMUSG00000115242, Gm25130, Klf12, Acod1, 4930449E01Rik, Gm36107, Gm48976, Dct, Sox21, Sox21os1, Gm27198, ENSMUSG00000097903, 4930424E08Rik, ENSMUSG00000084476, ENSMUSG00000095311, Gm5089, Zic2, 2610035F20Rik, ENSMUSG00000075465, ENSMUSG00000115652, Nalcn,
Fgf14, ENSMUSG00000115035, Gm22031, ENSMUSG00000087921, Gm17873, Gm49301, Plcxd3, C6, Gm49074, Gm10250, ENSMUSG00000115093, Gm16311, Gm38282, Gm5210, ENSMUSG00000115147, Gm50456, Il7r, ENSMUSG00000088156, Dnajc21, Ttc23l, Slc45a2, Rxfp3, Gm24844, Gm49106, Gm49107,
ENSMUSG00000088803, ENSMUSG00000115441, ENSMUSG00000115356, Pdzd2, Gm49100, ENSMUSG00000115347, ENSMUSG00000092919, Gm49118, Gm49119, Gm25550, ENSMUSG00000115633, Gm6479, Gm49127, Gm2638, ENSMUSG00000088133, ENSMUSG00000098222, 4921515E04Rik, Gm49139, Cdh10, ENSMUSG00000084873, Gm18533, Gm49161, Gm49162, Gm8341, Gm49178,
Gm49685, Gm38234, ENSMUSG00000105214, ENSMUSG00000094031, Gm49191, Gm23980, Gm35996, Marchf11, ENSMUSG00000115543, Gm31458, Gm23327, Gm24554, Gm49283, Gm26416, ENSMUSG00000055416, ENSMUSG00000068964, Snord123, Erich5, Osr2, BC048602, Mir599, Mir875, ENSMUSG00000115040, Rgs22, Snx31,
ENSMUSG00000105494, Gm49262, ENSMUSG00000115834, ENSMUSG00000115127, ENSMUSG00000089811, Gm15940, ENSMUSG00000097679, ENSMUSG00000096567, ENSMUSG00000115525, ENSMUSG00000115070, Cthrc1, ENSMUSG00000098021, Gm16291, Gm49253, Gm33301, ENSMUSG00000115069, 4930555K19Rik, Tmem74, ENSMUSG00000060530, Kcnv1, Gm49079, 4930548G14Rik, Gm23530, ENSMUSG00000114976, Gm49186,
Slc30a8, Gm23545, Colec10, Mal2, Gm49257, Gm49211, ENSMUSG00000114969, Has2, ENSMUSG00000094730, Gm49229, Gm16006, ENSMUSG00000047807, Zhx1, Gm29394, ENSMUSG00000115576, Gm24041, Gm2682, Gm7086, ENSMUSG00000116498, Gm24696, ENSMUSG00000099295, Gsdmc, ENSMUSG00000115752, Tmem71, Sla,
Ccn4, 4933427E11Rik, Jrk, Ly6d, Ly6k, Cyp11b1, ENSMUSG00000100880, Ly6i, Gm28069, Ly6c1, Gm5960, Ly6c2, Zfp41, Gm15945, Pycr3, Mapk15, Iqank1, Smpd5, Mir6954, Lrrc24, Gm49540, ENSMUSG00000095245, ENSMUSG00000116298, Gm3787, ENSMUSG00000116162,
Gm49410, Apol8, Sstr3, Mfng, Gm10865, Gm25072, Kcnj4, Gm49412, Gm59337, Sack1f, Gm49537, ENSMUSG00000092325, Mir33, Shisa8, Tnfrsf13c, ENSMUSG00000076395, ENSMUSG00000098901, ENSMUSG00000116219, Cyp2d34, Gm49431, Cyp2d41-ps, ENSMUSG00000098695, Gm17206, Bik, Gm22890,
Prr5, Mir1249, AU022754, Celsr1, Gm22818, Ttll8, Adm2, Syce3, Mapk8ip2, Shank3, ENSMUSG00000086602, ENSMUSG00000078847, ENSMUSG00000116428, Redic1, ENSMUSG00000087965, Muc19, ENSMUSG00000116093, Tmem117, ENSMUSG00000095169, Gm23129, D030018L15Rik, Gm41392, ENSMUSG00000095638, Amigo2, Gm49506,
Ccdc184, H1f7, Or8s2, Spmip11, Prph, Kcnh3, Aqp5, Aqp6, Racgap1, ENSMUSG00000116250, Tmprss12, I730030J21Rik, Ankrd33, Smim41, Gm49499, Krt87, Krt86, ENSMUSG00000115983, Krt79, Krt18, Csad, ENSMUSG00000088286, ENSMUSG00000099112, Hoxc8, Hoxc6,
Smug1, Copz1, Mucl2, Dnase1, ENSMUSG00000084790, Gm37186, Coro7, Septin12, Mir6364, Abat, Gm49448, Grin2a, Atf7ip2, Tvp23a, Ciita, ENSMUSG00000087384, Tnp2, Gm49960, Gm24145, Gm9961, Gm6332, ENSMUSG00000098652, Myh11, ENSMUSG00000116324, Gm49538,
Gm18334, Igll1, 2610318N02Rik, Mir130b, Mir301b, Sdf2l1, Thap7, Gm49785, Gm18335, Fam246a, Gsc2, Gm49580, 4933432I09Rik, ENSMUSG00000116772, Tango2, Gp1bb, Cldn5, B3gnt5, A930003A15Rik, ENSMUSG00000099233, Gm49598, Ece2, Clcn2, ENSMUSG00000116922, ENSMUSG00000116996,
Snord2, Gm49514, Rtp2, Gm4521, Ostn, Atp13a5, Gm26834, ENSMUSG00000101888, Lrrc15, Gp5, Gm49679, Gm49755, Gm25375, Gm18237, ENSMUSG00000098403, Apod, Gm49713, ENSMUSG00000081404, Gm49733, Gm25848, Tm4sf19, ENSMUSG00000116714, Muc20, Mir1947, Gm15657,
ENSMUSG00000084581, Gm49662, Ildr1, Iqcb1, Rabl3, Gtf2e1, Maats1os, Cfap91, ENSMUSG00000098472, Gm15713, Sidt1, Cd200r4, Gm15591, Gm49771, Gm22422, Adgrg7, Gm15840, Gm49579, Or5ac17, ENSMUSG00000098819, Htr1f, Vgll3, Robo2, Samsn1, Gm30790,
Gm37063, Gm49589, Gm49603, Gm49604, Mir155hg, ENSMUSG00000098604, Gm32865, Krtap11-1, ENSMUSG00000116536, ENSMUSG00000083226, Ifngr2, Kcne2, Smim34, ENSMUSG00000051297, Gm49620, Gm15971, Kcnj6, Gm49642, Gm31641, Erg, Gm49928, B3galt5, Pcp4, Mx1, Gm4829,
Gm49221, ENSMUSG00000096780, Gm49717, Rsph3b, Gm49719, Tagap1, Ccr6, Gm34684, Mas1, ENSMUSG00000064637, Gm15946, Gm49898, Gm36684, Gpr31c, Gm24867, Smoc2, Gm5091, ENSMUSG00000116647, Gm7177, Gm18564, ENSMUSG00000116940, ENSMUSG00000097379, Fpr1, Zfp677, Vmn2r112,
Prss27, Npw, Syngr3, Percc1, Baiap3, Prss34, Gm50025, ENSMUSG00000117577, ENSMUSG00000096451, Gm50367, Gm16278, D630044L22Rik, Nme4, Arhgdig, ENSMUSG00000117622, Gm16580, Gm50269, ENSMUSG00000118107, Gm17218, Nkx2-5, Gm17382, ENSMUSG00000098586, Mir3083, Gm50295, Mir7677,
Gm50316, Gm10505, Gm49795, Mir7218, Gm16005, Pacsin1, Gm49803, ENSMUSG00000117263, Tulp1, Gm49838, Lhfpl5, Slc26a8, Pnpla1, ENSMUSG00000087693, Cpne5, Rnf8, ENSMUSG00000098374, ENSMUSG00000117376, Gm50017, Tuba-rs1, Glo1, Glp1r, Gm50249, Tff2, Gm15318,
Tff1, Gm50455, Notch3, ENSMUSG00000116414, Cyp4f39, Cyp4f16, Cyp4f40, Cyp4f14, Gm20507, Gm50037, Hsd17b8, Gm20493, Btnl1, Tsbp1, ENSMUSG00000082103, Pbx2, Cyp21a2-ps, Stk19-ps1, Tnxa, Skiv2l-ps1, ENSMUSG00000098809, Dxo, Whr1, Sapcd1, Msh5,
ENSMUSG00000096022, Ly6g6d, Ly6g5c, Mir6975, Mir8094, H2-Q3, H2-Q6, Gm52987, Cdsn, Mucl3, Flot1, Tubb5, ENSMUSG00000098716, ENSMUSG00000092224, H2-T10, ENSMUSG00000092366, H2-T5, Gm20478, ENSMUSG00000092240, Gm20447, Gm20546, Gm4252, Gm20454, Gm25973, Trim31,
H2-M6-ps, Zfp57, Or14q1-ps1, ENSMUSG00000092601, Gm49826, ENSMUSG00000106106, Gm25135, 1700071M16Rik, Tdrd6, Enpp5, Gm25008, ENSMUSG00000117287, ENSMUSG00000117109, Rsph9, Mir693, Tjap1, Crip3, Cul9, ENSMUSG00000096361, Usp49, Mdfi, Treml4, Treml2, Gm49893, Gm45330,
ENSMUSG00000117198, Kif6, Gm52954, Gm37173, ENSMUSG00000102212, ENSMUSG00000103753, Slc5a7, Zfp119a, Fsd1, Tnfaip8l1, Gm49887, Tnfsf14, Gm46575, Txndc2, Gm49867, Gm49927, Gm49930, Gm49931, Themis3, ENSMUSG00000097154, Gm49916, Snord92, Clip4, ENSMUSG00000117046, Gm18068,
Gm26124, ENSMUSG00000066958, Gm50029, Gm18649, ENSMUSG00000117394, Hnrnpll, Gm23125, Gm50042, Gm24240, ENSMUSG00000117611, ENSMUSG00000117431, ENSMUSG00000117446, ENSMUSG00000096415, Slc3a1, Six3os1, ENSMUSG00000099332, Atp6v1e2, ENSMUSG00000095035, Gm28676, Gm50040, Gm50041, ENSMUSG00000071033, ENSMUSG00000105477, ENSMUSG00000105064, ENSMUSG00000096528,
Gm50089, ENSMUSG00000117395, ENSMUSG00000073647, Gm5047, Gm26682, Gm50064, ENSMUSG00000117641, LOC118568368, ENSMUSG00000092816, Gm50033, Gata6os, Impact, Hrh4, Gm15485, Gm7758, Gm50049, 4930426D05Rik, Nol4, Gm38410, Mir187, Celf4, Sft2d3, ENSMUSG00000097363, ENSMUSG00000089529, Snora74a,
ENSMUSG00000104863, ENSMUSG00000100320, 4930471G03Rik, Dnd1, Pcdhac1, Gm38097, Pcdhb13, Pcdhb15, Pcdhb17, ENSMUSG00000104225, Pcdhga2, Pcdhgb6, Pcdhga11, ENSMUSG00000103081, Gm38182, ENSMUSG00000118056, Gm23205, ENSMUSG00000083766, Gm15334, Gm50397, Gm50396, Yipf5, ENSMUSG00000118058, Stk32a, Gm54728,
Npy6r, Ythdc2, Gm50123, ENSMUSG00000118074, ENSMUSG00000095541, ENSMUSG00000117411, Commd10, ENSMUSG00000117588, Hspe1-rs1, 9130209A04Rik, Cd63-ps, Sncaip, Prdm6, Gm50365, ENSMUSG00000118141, ENSMUSG00000118153, Gm19500, Adamts19, Gm4841, Arsi, Mir378a, Ppargc1b, Spink13, 2700046A07Rik, Wdr7,
Gm6974, Gm50109, ENSMUSG00000118375, Gm50338, Gm50352, Gm50354, Gm50353, ENSMUSG00000114210, Mir122, ENSMUSG00000118101, Gm36092, ENSMUSG00000118216, Mir7219, Gm50259, ENSMUSG00000110211, Gm31908, Gm17943, D730045A05Rik, Gm26202, ENSMUSG00000118004, Katnal2, St8sia5, ENSMUSG00000073532, Ark2c, A330094K24Rik,
ENSMUSG00000087838, Setbp1, Gm50178, Adnp2, ENSMUSG00000097593, Gm2176, Gm50211, Gm47273, Sall3, Gm27239, ENSMUSG00000117870, ENSMUSG00000118254, Mbp, Rpl21-ps8, ENSMUSG00000117842, Gm7289, Dipk1c, Gm25005, ENSMUSG00000088070, Gm46615, Gm5971, Socs6, Cd226, Gm6173, Gm7674,
Gm50434, 1700030N03Rik, Gm50432, Lrp5, Mir6985, Kdm2a, Gm37206, Ccs, Ccdc87, ENSMUSG00000088661, Bbs1, LOC132660285, Cst6, ENSMUSG00000117845, Snx32, Gm31166, Ehbp1l1, Gm16538, ENSMUSG00000098865, Mir192, Mir194-2, Mir6989, Gm14965, Nudt22, Trpt1,
Gm54798, Lgals12, ENSMUSG00000076136, Gm6192, Slc22a27, ENSMUSG00000118345, Slc22a6, Gm24453, Gm24452, Gm22744, Mir6992, Gm50321, Rab3il1, Ms4a15, ENSMUSG00000099757, Gm38275, Or10q3, Or10v1, Gm47242, Or5b21, Gnaq, Gm50363, ENSMUSG00000118270, ENSMUSG00000076303, ENSMUSG00000117822,
ENSMUSG00000098739, C330002G04Rik, Pip5k1b, ENSMUSG00000117979, Dmrt3, 1700048O14Rik, 4931403E22Rik, Glis3, ENSMUSG00000089993, ENSMUSG00000058816, ENSMUSG00000118329, Gm29946, Gm19724, Lipo3, ENSMUSG00000118513, Gm19755, ENSMUSG00000098670, Gm26902, Ifit3, Htr7, Gm32081, Gm9042, ENSMUSG00000114235, ENSMUSG00000087579, Cyp26a1,
Myof, Lgi1, Cyp2c53-ps, Cyp2c69, Sfrp5, Mir3085, Pyroxd2, Hps1, Gm16244, Cnnm1, Gm47936, ENSMUSG00000092871, ENSMUSG00000118236, 4933403J19Rik, 1700039E22Rik, Gm25482, Tlx1, Lbx1, Gm6813, 2310034G01Rik, Gm24610, Pcgf6, Calhm2, Calhm3, Cfap43

Transcription factor: Nr3c1 (nuclear receptor subfamily 3, group C, member 1)
